Organism: Homo sapiens
Source: Enrichr library GeDiPNet 2023
Set type: genes associated with a disease
Resource: http://gedipnet.bicnirrh.res.in/

Genes (37):
SDHC SEC23B NF1 ALAD SMO KRIT1 CST3 SMARCE1 ARMC5 DNMT1 SDHD PGR TERT CSTB KLF4 HES1 SMARCB1 MLLT10 SDHB AKT1 MN1 PDCD10 KLLN WRN CTSL
PDGFB PTEN GNAS TRAF7 BAP1 PIK3CA NTHL1 LMNA SUFU NF2 CHEK2 CCM2

Gene list: Meningioma
